Organism: Rattus norvegicus
Source: Rat Genome Database disease ontology annotations
Evidence codes: ISO sequence orthology; ISS sequence or structural similarity

Genes annotated directly (2):
- Sall1 (spalt-like transcription factor 1): ISO from OMIM; ISO from ClinVar PMID:10533063; ISO from CTD PMID:16088922; 1 more
- Dact1 (dishevelled-binding antagonist of beta-catenin 1): ISO from CTD; ISO from ClinVar PMID:25741868

Disease: Townes-Brocks syndrome
A syndrome that is characterized by imperforate anus, dysplastic ears often associated with sensorineural and/or conductive hearing impairment, and thumb malformations.
Identifier: DOID:0050887
Synonyms: anal-ear-renal-radial malformation syndrome; deafness-imperforate anus-hypoplastic thumbs syndrome; imperforate anus-hand and foot anomalies syndrome; imperforate anus with hand, foot, and ear anomalies; REAR syndrome; renal-ear-anal-radial syndrome
Parent terms: is a autosomal dominant disease; is a sensorineural hearing loss; is a imperforate anus; is a syndrome; is a Multiple Abnormalities
Child terms with annotated genes: Townes-Brocks Syndrome 2 (1); Townes-Brocks-Branchiootorenal-Like Syndrome (1)
